internal protein amino acid acetylation
Homo sapiens, Harmonizome dataset GO Biological Process Annotations 2025

The addition of an acetyl group to a non-terminal amino acid in a protein. (Gene Ontology, GO_0006475)

Link: http://amigo.geneontology.org/amigo/term/GO:0006475
Set type: biological process
Association: gene-biological process associations from curated gene annotations
Measurement: association by literature curation

Genes (7):
BAG6 EP300 HAT1 KAT2A KAT2B KAT7 NAA10
